CD4+ T cell, Lymph node
Mus musculus, CellMarker 2.0

Cell Ontology: CL:0000624
Papers: LncRNA00492 is required for marginal zone B-cell development. Immunology 2021 (PMID 34435359)
Tissue: Lymph node
Condition: normal

Marker genes (1):
- Cd4 (CD4 antigen): experiment (PMID 34435359)
